GO term: negative regulation of translational initiation
Species: Mus musculus
Database: Gene Ontology annotations
Description: Any process that stops, prevents, or reduces the frequency, rate or extent of translational initiation.
Identifier: GO:0045947
Synonyms: down regulation of translational initiation; down-regulation of translational initiation; downregulation of translational initiation
Parent terms: is a regulation of translational initiation; is a negative regulation of translation
Regulates: negatively regulates translational initiation
Child terms with annotated genes: negative regulation of translational initiation in response to stress (3); negative regulation of cytoplasmic translational initiation (2)
Aspect: biological process
Evidence codes: IBA biological aspect of ancestor; IDA direct assay; IEA electronic annotation; IMP mutant phenotype; ISO sequence orthology; ISS sequence or structural similarity

Genes annotated directly (18):
- Tpr (translocated promoter region, nuclear basket protein): involved in, ISS; ISO
- Eif4ebp2 (eukaryotic translation initiation factor 4E binding protein 2): involved in, IMP PMID:16237163; IMP PMID:20347422; IMP PMID:23172145; IEA; 3 more
- Ago2 (argonaute RISC catalytic subunit 2): involved in, ISS; IEA; ISO
- Rbm4 (RNA binding motif protein 4): involved in, ISS; IEA; ISO
- Fmr1 (fragile X messenger ribonucleoprotein 1): acts upstream of or within, ISO | involved in, IDA PMID:18805096
- Gigyf1 (GRB10 interacting GYF protein 1): involved in, IBA
- Eif2ak4 (eukaryotic translation initiation factor 2 alpha kinase 4): involved in, IDA PMID:16601681
- Larp1 (La ribonucleoprotein 1, translational regulator): involved in, ISS; IEA; ISO
- Bank1 (B cell scaffold protein with ankyrin repeats 1): acts upstream of or within, IMP (has input Il6) PMID:24227780
- Scrib (scribbled planar cell polarity): involved in, ISO
- Paip2b (poly(A) binding protein interacting protein 2B): involved in, IEA; ISS; ISO
- Rara (retinoic acid receptor, alpha): acts upstream of or within, IDA PMID:18495661
- Zfp598 (zinc finger protein 598): involved in, ISO
- Paip2 (polyadenylate-binding protein-interacting protein 2): involved in, IEA; ISO
- Eif4e2 (eukaryotic translation initiation factor 4E member 2): involved in, ISO
- Gigyf2 (GRB10 interacting GYF protein 2): acts upstream of or within, ISO | involved in, IBA; IEA; ISO
- Eif4ebp1 (eukaryotic translation initiation factor 4E binding protein 1): acts upstream of or within, IDA PMID:16142217 | involved in, IEA; IBA; ISO
- Eif4ebp3 (eukaryotic translation initiation factor 4E binding protein 3): involved in, IEA; IBA

Genes annotated directly: acts upstream of or within, ISO (25):
Rptor, Prmt1, Lamtor1, Atxn3, Rragc, Rraga, Tsc2, Bc1, Wdr24, Rheb, Akt1, Mtor, Depdc5, Gpr155, Prkaa1, Nprl2, Samtor, Ywhag, Ogt, Caprin1, Prkaa2, Rnf152, Akt1s1, Epha4, Usp4

Further genes annotated to more specific terms (4):
Hhex, Rpl13a, Pml, Eif2s1
